Pathway: Molybdenum Cofactor Deficiency
Species: Rattus norvegicus
Database: SMPDB, Enrichment Map gene sets
Identifier: SMP0000203
Note: members projected from human orthologs

Genes (34):
Ada, Adcy2, Adsl, Adss2, Ampd1, Aprt, Atad1, Atic, Dguok, Entpd5, Entpd8, Gart, Gda, Gmpr, Gmps, Gucy1a2, Gucy1b1, Guk1, Hprt1, Impdh1, Itpa, Nme6, Nudt2, Nudt5, Paics,
Pde10a, Pde4d, Pfas, Pnp, Ppat, Prps1l1, Rrm2, Txn1, Xdh
